# mitochondrial DNA depletion syndrome 12a

Organism: Caenorhabditis elegans
Source: Alliance of Genome Resources disease annotations
Evidence codes: IEA electronic annotation

A mitochondrial DNA depletion syndrome that is characterized by severe hypotonia due to mitochondrial dysfunction apparent at birth and has material basis in autosomal dominant inheritance of heterozygous mutation in the solute carrier family 25 member 4 gene on chromosome 4q35.

Associated genes (4):
- ant-1.1 (ADP/ATP translocase): implicated via orthology, IEA based on SLC25A4 (Hsa)
- ant-1.2 (ADP/ATP translocase): implicated via orthology, IEA based on SLC25A4 (Hsa)
- ant-1.3 (ADP/ATP translocase): implicated via orthology, IEA based on SLC25A4 (Hsa)
- ant-1.4 (ADP/ATP translocase): implicated via orthology, IEA based on SLC25A4 (Hsa)

Identifier: DOID:0080130
Synonyms: autosomal dominant mitochondrial DNA depletion syndrome-12A; mitochondrial DNA depletion syndrome 12 (cardiomyopathic type); mitochondrial DNA depletion syndrome 12A (cardiomyopathic type) AD; mitochondrial DNA depletion syndrome 12A (cardiomyopathic type), autosomal dominant; MTDPS12A
Parent terms: is a cardiomyopathy; is a autosomal dominant disease; is a mitochondrial DNA depletion syndrome; is a mitochondrial myopathy
